Disease: Spinocerebellar ataxia type 35
Species: Homo sapiens
Database: Orphanet rare diseases and associated genes
Description: An autosomal dominant cerebellar ataxia type 1 that is characterized by the adult-onset of progressive gait and limb ataxia, dysarthria, ocular dysmetria, intention tremor of hands, hyperreflexia and spasmodic torticollis.
Identifier: ORPHA:276193
Parent terms: is a Autosomal dominant cerebellar ataxia type I

Associated genes (1):
- TGM6 (transglutaminase 6): disease-causing germline mutation(s)
